Organism: Homo sapiens
Source: Rat Genome Database disease ontology annotations
Evidence codes: EXP inferred from experiment; IAGP association of genotype and phenotype; ISS sequence or structural similarity

Genes annotated directly (1):
- SLC35C1 (solute carrier family 35 member C1): EXP from CTD; IAGP from ClinVar; IAGP from OMIM; 9 more

Disease: congenital disorder of glycosylation type IIc
A congenital disorder of glycosylation type II that has material basis in an autosomal recessive mutation of the SLC35C1 gene on chromosome 11p11.2.
Identifier: DOID:0070255
Synonyms: CDG2C; CDG IIc; CDGIIc; congenital disorder of glycosylation type 2C; Rambam Hasharon syndrome; RHS
Parent terms: is a congenital disorder of glycosylation type II; is a autosomal recessive disease
